Organism: Rattus norvegicus
Source: Rat Genome Database disease ontology annotations
Evidence codes: ISO sequence orthology

Genes annotated directly (6):
- Alox12 (arachidonate 12-lipoxygenase, 12S type): ISO from CTD PMID:22533443
- Fgfr2 (fibroblast growth factor receptor 2): ISO from CTD PMID:22533443
- Il1a (interleukin 1 alpha): ISO from CTD PMID:22533443
- Il1b (interleukin 1 beta): ISO from CTD PMID:22533443
- Il1r1 (interleukin 1 receptor type 1): ISO from CTD PMID:22533443
- Il6 (interleukin 6): ISO from CTD PMID:22533443

Disease: Chemical Burns
Burns caused by contact with or exposure to CAUSTICS or strong ACIDS.
Identifier: DOID:9003730
Synonyms: caustic injury; Chemical Burn
Parent terms: is a Burns
